Organism: Homo sapiens
Source: Enrichr library Rummagene transcription factors
Set type: gene sets mined from supplementary tables of open-access papers
Resource: https://rummagene.com/

Genes (16):
SDHB, SCNN1A, RET, SDHAF2, PDE3A, NR3C2, PDE11A, PDE8B, PRKAR1A, PTGIS, SDCCAG8, SCNN1G, SCNN1B, RGS5, SDHA, PLIN1

Set: PMC7674368-12020 2020 2460 MOESM1 ESM.doc-0-NR3C1 NR3C1
Study: PMC7674368
